phosphate ion binding
Mus musculus, Gene Ontology annotations

Binding to a phosphate ion.

Identifier: GO:0042301
Parent terms: is a anion binding
Aspect: molecular function
Evidence codes: IDA direct assay; IEA electronic annotation; ISO sequence orthology; ISS sequence or structural similarity

Genes annotated directly (8):
- G6pc1 (glucose-6-phosphatase catalytic subunit 1): enables, IEA; ISO
- Mthfd2 (methylenetetrahydrofolate dehydrogenase (NAD+ dependent), methenyltetrahydrofolate cyclohydrolase): enables, ISS; IEA; ISO
- Nceh1 (neutral cholesterol ester hydrolase 1): enables, IDA PMID:15840715
- Otc (ornithine transcarbamylase): enables, ISO; IEA
- Rela (Rela proto-oncogene, NFKB subunit): enables, IEA; ISO
- Rph3a (rabphilin 3A): enables, ISS; ISO
- Slc34a2 (solute carrier family 34 (sodium phosphate), member 2): enables, IEA; ISO
- Stat5a (signal transducer and activator of transcription 5A): enables, IDA PMID:8702683

Genes annotated directly: enables, ISO (6):
Gng12, Pde2a, Pnp, Pnp2, Ptprf, Sh2b3
